Fibroblasts, Embryos
Mus musculus, singleCellBase

Papers: Adult bone marrow progenitors become decidual cells and contribute to embryo implantation and pregnancy
Tissue: Embryos

Markers, PMID 31513564 (5):
Col3a1, Col6a1, Col1a2, Col6a2, Col1a1
